subtelomeric heterochromatin formation
Nakaseomyces glabratus CBS 138, Gene Ontology annotations

The compaction of chromatin into heterochromatin at the subtelomeric region.

Identifier: GO:0031509
Synonyms: chromatin silencing at telomere; heterochromatic silencing at telomere; subtelomeric heterochromatin assembly; subtelomeric silencing; telomere chromatin silencing; Telomere Position Effect
Parent terms: is a constitutive heterochromatin formation
Aspect: biological process
Evidence codes: IMP mutant phenotype

Genes annotated directly (7):
- YKU70 (ATP-dependent DNA helicase YKU70): acts upstream of or within, IMP PMID:18836091
- ABF1 (DNA-binding protein ABF1): acts upstream of or within, IMP PMID:34946988
- RIF1 (DNA-binding protein RIF1): acts upstream of or within, IMP PMID:15686568; IMP PMID:18836091; IMP PMID:22048024
- SIR2 (SIR2): acts upstream of or within, IMP PMID:18836091; IMP PMID:22048024
- YKU80 (ATP-dependent DNA helicase YKU80): acts upstream of or within, IMP PMID:18836091
- SIR4 (chromatin-silencing protein SIR4): acts upstream of or within, IMP PMID:18836091; IMP PMID:22048024
- SIR3 (chromatin-silencing protein SIR3): acts upstream of or within, IMP PMID:15686568; IMP PMID:18836091; IMP PMID:22048024
